Cortical sclerosis of the iliac wing
Homo sapiens, Human Phenotype Ontology gene annotations

Increased density related to increased bone mass in the outermost layer (edge) of the iliac wing.

Identifier: HP:0033701
Parent terms: is a Abnormal iliac wing morphology

Genes with this phenotype in their diseases (1):
- PLEKHM1 (pleckstrin homology and RUN domain containing M1): autosomal recessive osteopetrosis 6 (OMIM:611497, 1/1)
